SAP25 (Homo sapiens): relations recorded in curated interaction databases

SAP25 interacts with BRMS1 (BioGRID) [PMID 16449650]; CDK4 (BioGRID) [PMID 16449650]; CDKN2A (BioGRID) [PMID 16449650]; DDX3Y (BioGRID) [PMID 16449650]; DNAJA2 (BioGRID) [PMID 16449650]; GTF2B (BioGRID) [PMID 16449650]; HDAC2 (BioGRID) [PMID 16449650]; HNRNPA1 (BioGRID) [PMID 16449650]; IFIT1 (BioGRID) [PMID 16449650]; IFIT3 (BioGRID) [PMID 16449650]; KPNA2 (BioGRID) [PMID 16449650]; LPCAT1 (BioGRID) [PMID 16449650]; OGT (BioGRID) [PMID 16449650]; PML (BioGRID) [PMID 16449650]; PPP1R14C (BioGRID) [PMID 16449650]; PRKDC (BioGRID) [PMID 16449650]; PTBP1 (BioGRID) [PMID 16449650]; RACK1 (BioGRID) [PMID 16449650]; RBBP7 (BioGRID) [PMID 16449650]; RFC1 (BioGRID) [PMID 16449650]; SAP130 (BioGRID) [PMID 16449650]; SAP30 (BioGRID) [PMID 16449650]; SEH1L (BioGRID) [PMID 16449650]; SIN3A (IntAct/BioGRID) [PMID 16449650]; SIN3B (BioGRID) [PMID 16449650].
SAP25 interacts with TTLL12 (BioGRID) [PMID 16449650]; XPO1 (BioGRID) [PMID 16449650]; ZC3HAV1 (BioGRID) [PMID 16449650].
SAP25 is in a complex with ARID4B (CORUM) [PMID 16449650]; HDAC1 (CORUM) [PMID 16449650]; HDAC2 (CORUM) [PMID 16449650]; RBBP4 (CORUM) [PMID 16449650]; RBBP7 (CORUM) [PMID 16449650]; SAP130 (CORUM) [PMID 16449650]; SAP18 (CORUM) [PMID 16449650]; SAP30 (CORUM) [PMID 16449650]; SIN3A (CORUM) [PMID 16449650]; SUDS3 (CORUM) [PMID 16449650].